# 2-hydroxy-1-naphthylaldehyde isonicotinoyl hydrazone

Organism: Homo sapiens
Source: Harmonizome dataset CTD Gene-Chemical Interactions
Set type: chemical
Association: gene-chemical associations by manual literature curation
Measurement: association by literature curation

Genes (14):
CCNT1, RB1, POLR2A, CCND2, TP53, CDK2, CDKN1A, CDK9, TFRC, CCND1, CCNB1, CCNE1, CCNA2, CCND3

Link: http://ctdbase.org/detail.go?type=chem&acc=C120275
